# Optic nerve dysplasia

Organism: Homo sapiens
Source: Human Phenotype Ontology gene annotations

The presence of developmental dysplasia of the optic nerve.

Genes with this phenotype in their diseases (11):
- B4GAT1 (beta-1,4-glucuronyltransferase 1): muscular dystrophy-dystroglycanopathy (congenital with brain and eye anomalies), type A13 (OMIM:615287)
- BRAF (B-Raf proto-oncogene, serine/threonine kinase): cardiofaciocutaneous syndrome 1 (OMIM:115150)
- CPAMD8 (C3 and PZP like alpha-2-macroglobulin domain containing 8): anterior segment dysgenesis 8 (OMIM:617319, 1/3)
- KIDINS220 (kinase D interacting substrate 220): spastic paraplegia, intellectual disability, nystagmus, and obesity (OMIM:617296, 1/1)
- KRAS (KRas proto-oncogene, GTPase): cardiofaciocutaneous syndrome 1 (OMIM:115150)
- MAP2K1 (mitogen-activated protein kinase kinase 1): cardiofaciocutaneous syndrome 1 (OMIM:115150)
- MAP2K2 (mitogen-activated protein kinase kinase 2): cardiofaciocutaneous syndrome 1 (OMIM:115150)
- PAX2 (paired box 2): Renal coloboma syndrome (ORPHA:1475, very frequent)
- PEX2 (peroxisomal biogenesis factor 2): peroxisome biogenesis disorder 5A (Zellweger) (OMIM:614866)
- PEX5 (peroxisomal biogenesis factor 5): peroxisome biogenesis disorder 2A (Zellweger) (OMIM:214110)
- RBSN (rabenosyn, RAB effector): congenital myelofibrosis with anemia, neutropenia, developmental delay, and ocular abnormalities (OMIM:620939, 1/3)

Identifier: HP:0001093
Parent terms: is a Abnormal optic nerve morphology
